# GO0014047 glutamate secretion

Organism: Homo sapiens
Source: miEAA, miRWalk GO mature

microRNAs (19):
hsa-miR-30a-5p, hsa-miR-15b-5p, hsa-miR-193b-3p, hsa-miR-25-3p, hsa-miR-200c-3p, hsa-let-7e-5p, hsa-miR-124-3p, hsa-miR-378a-3p, hsa-miR-101-3p, hsa-miR-26b-5p, hsa-miR-16-5p, hsa-miR-22-3p, hsa-miR-210-3p, hsa-miR-34a-5p, hsa-miR-1-3p, hsa-miR-18a-3p, hsa-miR-335-5p, hsa-miR-7-5p, hsa-let-7b-5p
